Gene list: Abnormal Gut Flora Balance MP:0010377
Species: Mus musculus
Database: Enrichr library MGI Mammalian Phenotype Level 4 2024
Set type: genes associated with a phenotype
Resource: http://www.informatics.jax.org/

Genes (18):
- Aicda (activation-induced cytidine deaminase)
- Fam3d (FAM3 metabolism regulating signaling molecule D)
- Ikzf1 (IKAROS family zinc finger 1)
- Il18 (interleukin 18)
- Klk5 (kallikrein related-peptidase 5)
- Myd88 (myeloid differentiation primary response gene 88)
- Nlrp3 (NLR family, pyrin domain containing 3)
- Nlrp6 (NLR family, pyrin domain containing 6)
- Olfm4 (olfactomedin 4)
- Percc1 (proline and glutamate rich with coiled coil 1)
- Pglyrp1 (peptidoglycan recognition protein 1)
- Pglyrp2 (peptidoglycan recognition protein 2)
- Pglyrp3 (peptidoglycan recognition protein 3)
- Pglyrp4 (peptidoglycan recognition protein 4)
- Prap1 (proline-rich acidic protein 1)
- Pycard (PYD and CARD domain containing)
- Reg3g (regenerating islet-derived 3 gamma)
- Tlr5 (toll-like receptor 5)
